microRNA set: positive regulation of branching involved in lung morphogenesis (GO:0061047)
Species: Mus musculus
Database: miEAA, GO Annotations indirect mature

microRNAs (15):
mmu-miR-106b-5p, mmu-miR-17-5p, mmu-miR-185-5p, mmu-miR-200a-3p, mmu-miR-203-5p, mmu-miR-20a-5p, mmu-miR-219a-5p, mmu-miR-223-3p, mmu-miR-324-3p, mmu-miR-340-5p, mmu-miR-362-5p, mmu-miR-434-3p, mmu-miR-680, mmu-miR-690, mmu-miR-9-5p
